Organism: Homo sapiens
Source: miEAA, NPInter precursor

microRNAs (1):
- hsa-mir-26a-1

microRNA set: PIKFYVE
